Organism: Homo sapiens
Source: Alliance of Genome Resources disease annotations
Further genes annotated only to more specific terms: 1478
Evidence codes: IAGP association of genotype and phenotype; IDA direct assay; IEA electronic annotation; IEP expression pattern; IMP mutant phenotype

Associated genes (86):
- ADRA2A (adrenoceptor alpha 2A): marker via orthology, IEA based on Adra2a (Rno)
- ADRA2C (adrenoceptor alpha 2C): marker via orthology, IEA based on Adra2c (Rno)
- ANK3 (ankyrin 3): marker via orthology, IEA based on Ank3 (Rno)
- APOA4 (apolipoprotein A4): marker via orthology, IEA based on Apoa4 (Rno)
- APOE (apolipoprotein E): marker via orthology, IEA based on Apoe (Rno) | implicated, IDA PMID:20406857
- AQP9 (aquaporin 9): implicated via orthology, IEA based on Aqp9 (Rno)
- ARTN (artemin): implicated via orthology, IEA based on Artn (Rno)
- BDNF (brain derived neurotrophic factor): marker via orthology, IEA based on Bdnf (Rno)
- CAPN2 (calpain 2): marker via orthology, IEA based on Capn2 (Rno)
- CBL (Cbl proto-oncogene): marker via orthology, IEA based on Cbl (Rno)
- CBLB (Cbl proto-oncogene B): marker via orthology, IEA based on Cblb (Rno)
- CCL2 (C-C motif chemokine ligand 2): marker via orthology, IEA based on Ccl2 (Rno)
- CFL1 (cofilin 1): marker via orthology, IEA based on Cfl1 (Rno)
- CHL1 (cell adhesion molecule L1 like): implicated via orthology, IEA based on Chl1 (Rno)
- CHRNA5 (cholinergic receptor nicotinic alpha 5 subunit): marker via orthology, IEA based on Chrna5 (Rno)
- CTSS (cathepsin S): implicated via orthology, IEA based on Ctss (Rno)
- CTSZ (cathepsin Z): marker via orthology, IEA based on Ctsz (Rno)
- DAG1 (dystroglycan 1): marker via orthology, IEA based on Dag1 (Rno)
- DRD1 (dopamine receptor D1): marker via orthology, IEA based on Drd1 (Rno)
- DRD2 (dopamine receptor D2): marker via orthology, IEA based on Drd2 (Rno)
- DUSP1 (dual specificity phosphatase 1): marker, IEP PMID:16515552
- EPHB2 (EPH receptor B2): marker via orthology, IEA based on Ephb2 (Rno)
- ERBB2 (erb-b2 receptor tyrosine kinase 2): implicated via orthology, IEA based on Erbb2 (Rno)
- FOXP3 (forkhead box P3): marker via orthology, IEA based on Foxp3 (Rno)
- GCH1 (GTP cyclohydrolase 1): implicated via orthology, IEA based on Gch1 (Rno)
- GH1 (growth hormone 1): implicated, IDA PMID:21945950
- GRK2 (G protein-coupled receptor kinase 2): marker via orthology, IEA based on Grk2 (Rno)
- GSTP1 (glutathione S-transferase pi 1): implicated, IAGP PMID:19223573
- GSTT1 (glutathione S-transferase theta 1): implicated, IAGP PMID:21435719
- HHIP (hedgehog interacting protein): marker via orthology, IEA based on Hhip (Rno)
- HSP90AA1 (heat shock protein 90 alpha family class A member 1): marker via orthology, IEA based on Hsp90aa1 (Rno)
- HSP90AA4P (heat shock protein 90 alpha family class A member 4, pseudogene): marker via orthology, IEA based on Hsp90aa1 (Rno)
- HSPA5 (heat shock protein family A (Hsp70) member 5): marker via orthology, IEA based on Hspa5 (Rno)
- HTR7 (5-hydroxytryptamine receptor 7): marker via orthology, IEA based on Htr7 (Rno)
- IL10 (interleukin 10): implicated via orthology, IEA based on Il10 (Rno) | implicated, IMP PMID:24077211
- IL10RA (interleukin 10 receptor subunit alpha): implicated via orthology, IEA based on Il10ra (Rno)
- IL18 (interleukin 18): marker via orthology, IEA based on Il18 (Rno)
- IL1B (interleukin 1 beta): implicated via orthology, IEA based on Il1b (Rno)
- IL6 (interleukin 6): marker via orthology, IEA based on Il6 (Rno)
- IL6R (interleukin 6 receptor): marker via orthology, IEA based on Il6r (Rno)
- IRF5 (interferon regulatory factor 5): marker via orthology, IEA based on Irf5 (Rno)
- ITGAM (integrin subunit alpha M): marker via orthology, IEA based on Itgam (Rno)
- KCNB1 (potassium voltage-gated channel subfamily B member 1): marker via orthology, IEA based on Kcnb1 (Rno)
- KDR (kinase insert domain receptor): marker via orthology, IEA based on Kdr (Rno)
- L1CAM (L1 cell adhesion molecule): implicated via orthology, IEA based on L1cam (Rno)
- LTC4S (leukotriene C4 synthase): marker via orthology, IEA based on Ltc4s (Rno)
- MIR154 (microRNA 154): implicated via orthology, IEA based on Mir154 (Rno)
- MIR221 (microRNA 221): implicated via orthology, IEA based on Mir221 (Rno)
- MIR223 (microRNA 223): implicated via orthology, IEA based on Mir223 (Rno)
- MIR96 (microRNA 96): marker via orthology, IEA based on Mir96 (Rno)
- MMP3 (matrix metallopeptidase 3): marker via orthology, IEA based on Mmp3 (Rno)
- MMP7 (matrix metallopeptidase 7): marker via orthology, IEA based on Mmp7 (Rno)
- MT-ND1 (mitochondrially encoded NADH dehydrogenase 1): implicated, IAGP PMID:17684475
- MYH14 (myosin heavy chain 14): implicated, IAGP
- NFATC1 (nuclear factor of activated T cells 1): marker via orthology, IEA based on Nfatc1 (Rno)
- NFATC4 (nuclear factor of activated T cells 4): marker via orthology, IEA based on Nfatc4 (Rno)
- NGF (nerve growth factor): marker via orthology, IEA based on Ngf (Rno) | implicated, IMP PMID:22669154
- NGFR (nerve growth factor receptor): marker via orthology, IEA based on Ngfr (Rno)
- NOS1 (nitric oxide synthase 1): implicated via orthology, IEA based on Nos1 (Rno)
- NTRK2 (neurotrophic receptor tyrosine kinase 2): marker via orthology, IEA based on Ntrk2 (Rno)
- NTS (neurotensin): marker via orthology, IEA based on Nts (Rno)
- P2RX4 (purinergic receptor P2X 4): marker via orthology, IEA based on P2rx4 (Rno)
- P2RY12 (purinergic receptor P2Y12): implicated via orthology, IEA based on P2ry12 (Rno)
- PDE4A (phosphodiesterase 4A): marker via orthology, IEA based on Pde4a (Rno)
- PDE4B (phosphodiesterase 4B): implicated via orthology, IEA based on Pde4b (Rno)
- PDE4D (phosphodiesterase 4D): marker via orthology, IEA based on Pde4d (Rno)
- PLAU (plasminogen activator, urokinase): marker via orthology, IEA based on Plau (Rno)
- POLG (DNA polymerase gamma, catalytic subunit): implicated via orthology, IEA based on MIP1 (Sce)
- POMC (proopiomelanocortin): implicated via orthology, IEA based on Pomc (Rno)
- PROCR (protein C receptor): marker via orthology, IEA based on Procr (Rno)
- PTGS1 (prostaglandin-endoperoxide synthase 1): marker via orthology, IEA based on Ptgs1 (Rno)
- PTGS2 (prostaglandin-endoperoxide synthase 2): marker, IEP PMID:14871450 | marker via orthology, IEA based on Ptgs2 (Rno)
- REG3A (regenerating family member 3 alpha): marker via orthology, IEA based on Reg3b (Rno)
- REG3G (regenerating family member 3 gamma): marker via orthology, IEA based on Reg3b (Rno)
- RUNX2 (RUNX family transcription factor 2): marker via orthology, IEA based on Runx2 (Rno)
- SERPINF1 (serpin family F member 1): marker via orthology, IEA based on Serpinf1 (Rno)
- SHH (sonic hedgehog signaling molecule): marker via orthology, IEA based on Shh (Rno)
- SOCS1 (suppressor of cytokine signaling 1): marker via orthology, IEA based on Socs1 (Rno)
- SPTBN4 (spectrin beta, non-erythrocytic 4): implicated, IAGP
- SRC (SRC proto-oncogene, non-receptor tyrosine kinase): marker via orthology, IEA based on Src (Rno)
- TGFB1 (transforming growth factor beta 1): marker via orthology, IEA based on Tgfb1 (Rno)
- TLR3 (toll like receptor 3): marker via orthology, IEA based on Tlr3 (Rno)
- TLR4 (toll like receptor 4): marker via orthology, IEA based on Tlr4 (Rno)
- TNF (tumor necrosis factor): marker via orthology, IEA based on Tnf (Rno)
- TRPA1 (transient receptor potential cation channel subfamily A member 1): marker via orthology, IEA based on Trpa1 (Rno)
- TTR (transthyretin): implicated, IAGP PMID:15793844

Disease: peripheral nervous system disease
A nervous system disease that affects the peripheral nervous system.
Identifier: DOID:574
Synonyms: peripheral nerve disease; peripheral nerve diseases; peripheral nervous system diseases; Peripheral Nervous System Disorders; PNS (peripheral nervous system) diseases; PNS Disease
Parent terms: is a nervous system disease
Child terms with annotated genes: autoimmune disease of peripheral nervous system (54); mitochondrial DNA depletion syndrome 6 (3); Harel-Yoon syndrome (3); leprosy (20); autonomic nervous system disease (38); mononeuropathy (155); peripheral nervous system neoplasm (61); polyneuropathy (58); neuritis (183); radiculopathy (3); nerve compression syndrome (4); neuropathy (1447); Inherited Peripheral Neuropathy (1); Amyloid Neuropathies (5); Congenital Pain Insensitivity (6); diabetic neuropathy (67)
